axonemal microtubule
Caenorhabditis elegans, Gene Ontology annotations

A microtubule in the axoneme of a eukaryotic cilium or flagellum; an axoneme contains nine modified doublet microtubules, which may or may not surround a pair of single microtubules.

Identifier: GO:0005879
Parent terms: is a cytoplasmic microtubule; part of axoneme
Aspect: cellular component
Evidence codes: IBA biological aspect of ancestor; IDA direct assay; ISS sequence or structural similarity

Genes annotated directly (8):
- efhc-1 (DM10 domain-containing protein): is active in, IBA
- dyf-1 (Tetratricopeptide repeat protein 30 homolog): is active in, IBA | located in, IDA PMID:16049494
- cfap-20 (Cilia- and flagella-associated protein 20): is active in, IBA | located in, ISS
- tba-5 (Tubulin alpha chain): located in, IDA PMID:21642982
- H03A11.2 (NLPC_P60 domain-containing protein): is active in, IBA
- tbb-4 (Tubulin beta-4 chain): located in, IDA PMID:21642982
- T08G11.3 (uncharacterized protein): is active in, IBA
- rpi-1 (Protein rpi-1): located in, IDA PMID:27930654
